microRNA set: TIMM22
Species: Homo sapiens
Database: miEAA, NPInter mature

microRNAs (7):
- hsa-miR-4300
- hsa-miR-135a-3p
- hsa-miR-4292
- hsa-miR-4308
- hsa-miR-3163
- hsa-miR-920
- hsa-miR-941
